Relations of Homo sapiens FAM47B in curated interaction databases, through Pathway Commons

FAM47B interacts with APP (BioGRID) [PMID 21832049]; CARD10 (IntAct/BioGRID) [PMID 32296183]; CCDC125 (IntAct/BioGRID) [PMID 32296183]; LRRK2 (IntAct/BioGRID) [PMID 24510904].